microRNA set: G protein-coupled serotonin receptor binding (GO:0031821)
Species: Mus musculus
Database: miEAA, GO Annotations indirect mature

microRNAs (13):
mmu-miR-149-5p, mmu-miR-19b-3p, mmu-miR-451a, mmu-miR-129-5p, mmu-miR-181a-5p, mmu-miR-26a-5p, mmu-miR-9-5p, mmu-miR-425-5p, mmu-miR-324-3p, mmu-miR-742-3p, mmu-miR-541-5p, mmu-miR-30e-5p, mmu-miR-134-5p
